Organism: Homo sapiens
Source: DisGeNET, all sources
Class: Finding

Score 0.1 to 0.3 (87):
ACAT1, ANG, ANXA11, APP, CFAP410, CACNA1A, CCNF, DAO, DCTN1, ECE1, EIF2S3, EIF4G1, EPHA4, ERBB4, AFF2, FUS, GBA1, GLE1, GNAS, GRN, HSD17B10, HTT, HNF4A, HNRNPA1, NDST1,
IGF1R, KCNJ11, NEFH, NEK1, PAK3, PRKN, PFN1, PODXL, PON1, PON2, PON3, PRKAR1A, PRPH, PSEN1, PSEN2, PTS, ATXN2, SNCA, SOD1, SORL1, SPAST, SUOX, ABCC8, HNF1A, TSHR,
UCHL1, UCP2, VCP, TAF15, SQSTM1, VAPB, GABBR2, MATR3, DNAJC6, FIG4, OPTN, ABCA7, TOMM40, DEAF1, PPARGC1A, PARK7, UNC13A, DNAJC13, TARDBP, CHMP2B, GIGYF2, HTRA2, TBK1, UBQLN2, PDE11A,
WAC, ADA2, TREM2, VPS13C, VPS35, GLT8D1, PINK1, LRRK2, NAGS, C9orf72, BRAT1, CHCHD10

Disease: Agitation, CTCAE 3.0
UMLS: C1963060
